axis specification
Mus musculus, Gene Ontology annotations

The establishment, maintenance and elaboration of a pattern along a line or around a point.

Identifier: GO:0009798
Parent terms: is a pattern specification process
Child terms with annotated genes: embryonic axis specification (46); growth plate cartilage axis specification (1); oocyte axis specification (6); proximal/distal axis specification (4); anterior/posterior axis specification (64); dorsal/ventral axis specification (13); establishment of anatomical structure orientation (3); specification of axis polarity (4); left/right axis specification (14)
Aspect: biological process
Evidence codes: IDA direct assay; IMP mutant phenotype

Genes annotated directly (3):
- Apc (APC, WNT signaling pathway regulator): acts upstream of or within, IMP PMID:12645927
- Ripply2 (ripply transcriptional repressor 2): acts upstream of or within, IMP PMID:17531978
- Wnt6 (WNT family member 6): acts upstream of or within, IDA PMID:11948913

Further genes annotated to more specific terms (102):
Arl13b, Aurka, Axin1, Axin2, Bcor, Bmp4, Bmpr1a, C2cd3, Cdx1, Cdx2, Cdx4, Cer1, Chrd, Chrdl1, Cited1, Cited2, Cobl, Cripto, Ctnnb1, Dand5, Ddit3, Dll1, Epb41l5, Ets2, Fgf10,
Foxa2, Frat1, Frs2, Fzd5, Gdf3, Gpc3, Hey1, Hey2, Hhex, Ift172, Ift25, Irx4, Kdm6a, Krit1, Ldb1, Lefty1, Lefty2, Lhx1, Lrp6, Mdfi, Mesp1, Mesp2, Mns1, Nckap1, Neurog1,
Nodal, Notch1, Notch2, Nrarp, Otx2, Pax6, Pcsk6, Peg12, Pgap1, Pitx2, Pkd1l1, Pld6, Prickle1, Ptch1, Ripply1, Rnf2, Senp2, Setdb2, Sfrp1, Shh, Six2, Six3, Ski, Smad2, Smad4,
Smad6, Smo, Srf, Stc1, Stil, Tasor, Tbx18, Tbx3, Tbx6, Tcf7l1, Tdrd1, Tdrd5, Tdrd6, Tdrd7, Tdrkh, Tifab, Tmed2, Ttc8, Vax2, Wls, Wnt1, Wnt3, Wnt5a, Wnt7a, Wnt8a,
Wt1, Zic3
